Gene list: has3
Organism: Homo sapiens
Source: Harmonizome dataset GeneRIF Biological Term Annotations
Set type: biological term
Association: gene-biological term associations from literature-supported statements describing functions of genes
Measurement: association by literature curation
hyaluronan synthase 3. The protein encoded by this gene is involved in the synthesis of the unbranched glycosaminoglycan hyaluronan, or hyaluronic acid, which is a major constituent of the extracellular matrix. This gene is a member of the NODC/HAS gene family. Compared to the proteins encoded by other members of this gene family, this protein appears to be more of a regulator of hyaluronan synthesis. Alternative splicing results in multiple transcript variants. [provided by RefSeq, Dec 2010] (NCBI Entrez Gene Database, 3038)

Genes (9):
- HAS2 (hyaluronan synthase 2)
- RAB10 (RAB10, member RAS oncogene family)
- HAS3 (hyaluronan synthase 3)
- HYAL3 (hyaluronidase 3)
- HAS1 (hyaluronan synthase 1)
- FAS (Fas cell surface death receptor)
- MMP7 (matrix metallopeptidase 7)
- OLR1 (oxidized low density lipoprotein receptor 1)
- HMMR (hyaluronan mediated motility receptor)
